central nervous system myelination
Xenopus laevis, Gene Ontology annotations

The process in which neuronal axons and dendrites become coated with a segmented lipid-rich sheath (myelin) to enable faster and more energetically efficient conduction of electrical impulses. The sheath is formed by the cell membranes of oligodendrocytes in the central nervous system. Adjacent myelin segments are separated by a non-myelinated stretch of axon called a node of Ranvier.

Identifier: GO:0022010
Synonyms: myelination in central nervous system
Parent terms: is a axon ensheathment in central nervous system; is a myelination; part of oligodendrocyte development
Aspect: biological process
Evidence codes: ISS sequence or structural similarity

Genes annotated directly (1):
- sox10.L (SRY-box 10 L homeolog): acts upstream of or within, ISS
